Organism: Homo sapiens
Source: Harmonizome dataset HMDB Metabolites of Enzymes
Set type: metabolite
Association: protein-metabolite associations by manual literature curation
Measurement: association by literature curation

Genes (34):
APOA1, APOA4, APOA5, APOB, APOC3, APOE, CD36, CEL, CES1, CETP, CPT1A, CPT1B, CPT2, DGAT1, DGAT2, LIPA, LIPC, LIPE, LIPF, LIPG, LPL, MGLL, MOGAT1, MOGAT2, MOGAT3,
MTTP, P4HB, PLB1, PNLIP, PNLIPRP1, PNLIPRP2, PNPLA3, PNPLA4, SLC27A1

Gene list: TG(18:1(9Z)/20:4(5Z,8Z,11Z,14Z)/20:3n6)
Link: http://www.hmdb.ca/metabolites/HMDB50089
